Organism: Homo sapiens
Source: miEAA, miRTarBase mature

microRNAs (55):
hsa-miR-1182 hsa-miR-122-5p hsa-miR-128-3p hsa-miR-1304-3p hsa-miR-181a-3p hsa-miR-1915-3p hsa-miR-23a-5p hsa-miR-23b-5p hsa-miR-24-3p hsa-miR-2682-3p hsa-miR-3190-5p hsa-miR-3606-5p hsa-miR-371a-5p hsa-miR-371b-5p hsa-miR-372-5p hsa-miR-373-5p hsa-miR-378a-5p hsa-miR-3926 hsa-miR-3940-5p hsa-miR-3976 hsa-miR-4284 hsa-miR-4307 hsa-miR-4436b-5p hsa-miR-4507 hsa-miR-4524a-3p
hsa-miR-4524b-3p hsa-miR-4693-5p hsa-miR-4695-3p hsa-miR-4726-3p hsa-miR-4742-3p hsa-miR-4772-3p hsa-miR-496 hsa-miR-4999-5p hsa-miR-5001-3p hsa-miR-520g-3p hsa-miR-520h hsa-miR-548s hsa-miR-599 hsa-miR-616-5p hsa-miR-635 hsa-miR-6513-3p hsa-miR-6736-3p hsa-miR-6764-5p hsa-miR-6771-3p hsa-miR-6774-5p hsa-miR-6781-3p hsa-miR-6787-3p hsa-miR-6790-3p hsa-miR-6821-3p hsa-miR-6839-3p
hsa-miR-6840-3p hsa-miR-6849-3p hsa-miR-6890-3p hsa-miR-7977 hsa-miR-8057

microRNA set: PRR11
